Compound: CGS-12066
Species: Homo sapiens
Database: Probes & Drugs

Targets (36):
- ADRA2A (adrenoceptor alpha 2A): cellular pActivity 5.26
- ADRB2 (adrenoceptor beta 2): cellular pActivity 5.62
- CYP1A2 (cytochrome P450 family 1 subfamily A member 2): biochemical pActivity 7.05
- CYP2C19 (cytochrome P450 family 2 subfamily C member 19): biochemical pActivity 4.9
- CYP2D6 (cytochrome P450 family 2 subfamily D member 6 (gene/pseudogene)): biochemical pActivity 4.6
- CYP3A4 (cytochrome P450 family 3 subfamily A member 4): biochemical pActivity 4.6
- DRD1 (dopamine receptor D1): biochemical pActivity 5.82
- DRD2 (dopamine receptor D2): biochemical pActivity 5.76
- DRD3 (dopamine receptor D3): biochemical pActivity 6.24
- FFP: biochemical pActivity 5.5
- GMNN (geminin DNA replication inhibitor): biochemical pActivity 4.8
- HSD17B10 (hydroxysteroid 17-beta dehydrogenase 10): biochemical pActivity 4.4
- HTR1A (5-hydroxytryptamine receptor 1A): biochemical pActivity 7.33
- HTR1B (5-hydroxytryptamine receptor 1B): agonist; biochemical pActivity 8.4
- HTR1D (5-hydroxytryptamine receptor 1D): agonist; biochemical pActivity 8.55
- HTR2A (5-hydroxytryptamine receptor 2A): agonist; biochemical pActivity 5.4
- HTR2B (5-hydroxytryptamine receptor 2B): agonist; biochemical pActivity 6.1
- HTR2C (5-hydroxytryptamine receptor 2C): agonist; biochemical pActivity 5.6
- HTR3A (5-hydroxytryptamine receptor 3A): biochemical pActivity 5.88
- HTR3B (5-hydroxytryptamine receptor 3B): biochemical pActivity 5.88
- HTR3C (5-hydroxytryptamine receptor 3C): biochemical pActivity 5.88
- HTR3D (5-hydroxytryptamine receptor 3D): biochemical pActivity 5.88
- HTR3E (5-hydroxytryptamine receptor 3E): biochemical pActivity 5.88
- HTR6 (5-hydroxytryptamine receptor 6): agonist; biochemical pActivity 6.13
- KDM4E (lysine demethylase 4E): biochemical pActivity 4.43
- KMT2A (lysine methyltransferase 2A): biochemical pActivity 4.75
- LEF: biochemical pActivity 4.6
- LMNA (lamin A/C): biochemical pActivity 4.85
- MAPK1 (mitogen-activated protein kinase 1): biochemical pActivity 4.4
- MEN1 (menin 1): biochemical pActivity 4.75
- NFKB1 (nuclear factor kappa B subunit 1): biochemical pActivity 5.0
- NFO: biochemical pActivity 4.8
- PMP22 (peripheral myelin protein 22): biochemical pActivity 4.07
- THPO (thrombopoietin): biochemical pActivity 4.8
- TP53 (tumor protein p53): biochemical pActivity 4.9
- TSHR (thyroid stimulating hormone receptor): biochemical pActivity 4.5
